GO term: vacuolar proton-transporting V-type ATPase, V1 domain
Species: Drosophila melanogaster
Database: Gene Ontology annotations
Description: The V1 domain of a proton-transporting V-type ATPase found in the vacuolar membrane.
Identifier: GO:0000221
Synonyms: vacuolar hydrogen ion-transporting ATPase V1 domain
Parent terms: is a proton-transporting V-type ATPase, V1 domain; part of vacuolar proton-transporting V-type ATPase complex
Aspect: cellular component
Evidence codes: IBA biological aspect of ancestor; IEA electronic annotation; ISS sequence or structural similarity

Genes annotated directly (10):
- Vha13 (Vacuolar H[+] ATPase 13kD subunit): part of, IBA
- Vha14-1 (Vacuolar H[+] ATPase 14kD subunit 1): part of, ISS PMID:10340851
- Vha26 (Vacuolar H[+]-ATPase 26kD subunit): part of, IBA; ISS PMID:10340851
- Vha36-1 (Vacuolar H[+] ATPase 36kD subunit 1): part of, ISS PMID:10340851
- Vha44 (Vacuolar H[+] ATPase 44kD subunit): part of, IBA; ISS PMID:10340851; ISS PMID:9584098
- Vha55 (Vacuolar H[+]-ATPase 55kD subunit): part of, IBA; ISS PMID:10340851
- Vha68-1 (Vacuolar H[+] ATPase 68kD subunit 1): part of, IBA; ISS PMID:10340851
- Vha68-2 (Vacuolar H[+] ATPase 68 kDa subunit 2): part of, IBA; ISS PMID:10340851
- Vha68-3 (Vacuolar H[+] ATPase 68kD subunit 3): part of, IBA
- VhaSFD (Vacuolar H[+]-ATPase SFD subunit): part of, IEA; IBA; ISS PMID:10340851
